Organism: Homo sapiens
Source: Probes & Drugs

Targets (5):
- TOP2A (DNA topoisomerase II alpha): inhibitor
- TOP2B (DNA topoisomerase II beta): inhibitor
- HTR2B (5-hydroxytryptamine receptor 2B): cellular pActivity 6.06
- MMP2 (matrix metallopeptidase 2): biochemical pActivity 5.0
- PTGS1 (prostaglandin-endoperoxide synthase 1): biochemical pActivity 4.69

Compound: ACLARUBICIN
